PD081305
Homo sapiens, Probes & Drugs

Targets (5):
- KCNH2 (potassium voltage-gated channel subfamily H member 2): biochemical pActivity 4.5
- PDE4B (phosphodiesterase 4B): biochemical pActivity 10.8
- CYP2C9 (cytochrome P450 family 2 subfamily C member 9): biochemical pActivity 6.6
- CYP3A4 (cytochrome P450 family 3 subfamily A member 4): biochemical pActivity 6.3
- CYP2C19 (cytochrome P450 family 2 subfamily C member 19): biochemical pActivity 5.2
